ETHANE
Homo sapiens, DSigDB

Evidence: text mining of abstracts

Genes named with it (22):
- DDR2 (discoidin domain receptor tyrosine kinase 2): PMID 20404477, 22706936, 21437283, 20862763, 20943666
- PRSS3 (serine protease 3): PMID 23436362, 23943332, 24743420, 23361369, 20377560, 23751726
- PHETA1 (PH domain containing endocytic trafficking adaptor 1): PMID 23638362, 24488260, 20101527, 21343659, 21300189, 23138250
- BBS9 (Bardet-Biedl syndrome 9): PMID 21570451, 24909767, 22369396, 22214440, 24380234
- KDM1A (lysine demethylase 1A): PMID 23900215, 20448663, 23221071, 23507259, 22447389, 20228790
- BCL2 (BCL2 apoptosis regulator): PMID 21609312, 23507259, 20152895, 22991065, 23708884
- MTR (5-methyltetrahydrofolate-homocysteine methyltransferase): PMID 24343726, 23661174, 20795847, 24732658, 20421914, 23922214
- RHO (rhodopsin): PMID 23221071, 20671280, 22879987, 22879987, 23423566
- ACHE (acetylcholinesterase (Yt blood group)): PMID 22337799, 21328273, 20347727, 24052565, 23277710
- CASP3 (caspase 3): PMID 24661104, 19626422, 19610029, 20101028, 23708884
- TNF (tumor necrosis factor): PMID 20157375, 22442674, 24148232, 22093255, 24157833, 23906890
- ROS1 (ROS proto-oncogene 1, receptor tyrosine kinase): PMID 21419840, 21111034, 20639449, 24910408, 24333132
- AATF (apoptosis antagonizing transcription factor): PMID 21171848, 21171848, 20347727, 24052565, 22218107, 23277710
- CBX8 (chromobox 8): PMID 22672984, 23955632, 21609312, 20721249, 23260576
- VEGFA (vascular endothelial growth factor A): PMID 22490514, 22490514, 20432243, 20432243, 20101028
- INS (insulin): PMID 24002926, 21702369, 21977308, 21977308, 22576284, 19108830
- MBD2 (methyl-CpG binding domain protein 2): PMID 22522173, 24685137, 21310926, 22447389, 23546878, 21604327
- NSG1 (neuronal vesicle trafficking associated 1): PMID 23723897, 22933890, 20549706, 24192194, 23708884
- CXCR1 (C-X-C motif chemokine receptor 1): PMID 21443237, 24375933, 22724635, 24588198, 21121653, 21895015
- IL6 (interleukin 6): PMID 22965378, 22965378, 24995310, 24148232, 20182770, 20609401
- CYP2C8 (cytochrome P450 family 2 subfamily C member 8): PMID 22266841, 22266841, 24897284, 21356216, 21356216, 20019244
- SLC52A2 (solute carrier family 52 member 2): PMID 23036957, 22738641, 22264485, 23307609, 21384875
